# LOC100047997

Organism: Mus musculus
Source: RegNetwork

Targets (10):
Fosb, Pdyn, Npy, Pcna, Crh, Fos, Mcl1, Bdnf, Bcl2, Arc
